Organism: Homo sapiens
Source: DisGeNET, all sources
Class: Neoplastic Process

Score 0.3 or more (6):
EPHB2, GDNF, RAB3A, BCL7C, ZNF668, RTBDN

Score below 0.1, mostly text-mined (1):
EPO

Disease: Cellular Ependymoma
UMLS: C1384403
